# humanin receptor complex

Organism: Homo sapiens
Source: Gene Ontology annotations
Aspect: cellular component
Evidence codes: IDA direct assay

A protein complex that acts as a receptor for the neuroprotective peptide humanin (HN). In humans the receptor complex is a trimer composed of CNTFR, IL6ST and IL27RA. HN binding to IL27RA and CNTFR induces oligomerization of the three subunits.

Genes annotated directly (3):
- CNTFR (ciliary neurotrophic factor receptor): part of, IDA PMID:19386761
- IL27RA (interleukin 27 receptor subunit alpha): part of, IDA PMID:19386761
- IL6ST (interleukin 6 cytokine family signal transducer): part of, IDA PMID:19386761

Identifier: GO:7770013
Synonyms: HN receptor complex
Parent terms: is a plasma membrane signaling receptor complex
